Organism: Danio rerio
Source: Gene Ontology annotations
Aspect: biological process
Evidence codes: IGI genetic interaction

Genes annotated directly (1):
- bdnf (brain derived neurotrophic factor): acts upstream of or within, IGI with ZFIN:ZDB-MRPHLNO-100205-1, ZFIN:ZDB-MRPHLNO-171016-1 PMID:28371371

Further genes annotated to more specific terms (4):
- bsnb (bassoon (presynaptic cytomatrix protein) b)
- nlgn3a (neuroligin 3a)
- nlgn3b (neuroligin 3b)
- pclob (piccolo presynaptic cytomatrix protein b)

GO term: presynapse assembly
The aggregation, arrangement and bonding together of a set of components to form a presynapse.
Identifier: GO:0099054
Synonyms: presynapse biogenesis; presynaptic terminal assembly
Parent terms: is a cellular component assembly; is a presynapse organization; part of synapse assembly
Child terms with annotated genes: presynaptic membrane assembly (2); presynaptic active zone assembly (2)
